RHO GTPase Effectors R-HSA-195258
Homo sapiens, Enrichr library Reactome 2022

Set type: genes taking part in a curated pathway
Resource: https://reactome.org/download-data

Genes (269):
ABI1 ABI2 ABL1 ACTG1 ACTR2 ACTR3 AHCTF1 AREG ARHGEF7 ARPC1A ARPC1B ARPC2 ARPC3 ARPC4-TTLL3 ARPC5 AURKB B9D2 BAIAP2 BIRC5 BRK1 BTK BUB1 BUB1B BUB3 CALM1
CDC20 CDC25C CDC42 CDCA8 CDKN1B CENPA CENPE CENPF CENPH CENPI CENPK CENPL CENPM CENPN CENPO CENPP CENPQ CENPS-CORT CENPT CENPU CFTR CKAP5 CLASP1 CLASP2 CLIP1
CTNNA1 CTNNB1 CTTN CYBA CYBB CYFIP1 CYFIP2 DAAM1 DHDDS DIAPH1 DIAPH2 DIAPH3 DSN1 DVL2 DVL3 DYNC1H1 DYNC1I1 DYNC1I2 DYNC1LI1 DYNC1LI2 DYNLL1 DYNLL2 ERCC6L EVL FLNA
FMNL1 FMNL2 FMNL3 FZR1 GOPC GRB2 H2AB1 H2AC14 H2AC19 H2AC20 H2AC4 H2AC6 H2AC7 H2AJ H2AX H2AZ1 H2AZ2 H2BC1 H2BC11 H2BC12 H2BC12L H2BC13 H2BC14 H2BC15 H2BC17
H2BC21 H2BC26 H2BC3 H2BC4 H2BC5 H2BC9 H3-3B H3C13 H3C7 H4C15 INCENP IQGAP1 IQGAP2 IQGAP3 ITGB1 ITGB3BP KANSL1 KDM1A KDM4C KIF14 KIF18A KIF2A KIF2B KIF2C KIF5A
KIF5B KLC1 KLC3 KLC4 KLK2 KLKB1 KNL1 KNTC1 KTN1 LIMK1 LIMK2 LIN7B LLGL1 MAD1L1 MAD2L1 MAPK1 MAPK11 MAPK14 MAPK3 MAPRE1 MEN1 MIS12 MRTFA MYH10 MYH11
MYH14 MYH9 MYL12B MYL6 MYL9 MYLK NCF1 NCF2 NCF4 NCK1 NCKAP1 NCKAP1L NCKIPSD NCOA2 NDC80 NDE1 NDEL1 NF2 NOX1 NOX3 NOXA1 NOXO1 NUDC NUF2 NUP107
NUP133 NUP160 NUP37 NUP43 NUP85 NUP98 PAFAH1B1 PDPK1 PDZD2 PFN1 PFN2 PIK3C3 PIK3R4 PKN1 PKN2 PKN3 PLK1 PMF1-BGLAP POTEF PPP1CB PPP1CC PPP1R12A PPP1R12B PPP1R14A PPP2CA
PPP2CB PPP2R1A PPP2R1B PPP2R5A PPP2R5B PPP2R5C PPP2R5D PPP2R5E PRC1 PRKCA PRKCB PRKCD PRKCZ PTK2 RAC2 RANBP2 RANGAP1 RCC2 REXO2 RHOA RHOB RHOC RHOD RHOG RHOQ
RHPN1 RHPN2 RNASE1 ROCK1 ROCK2 ROPN1 RPS27 RTKN S100A8 S100A9 SCAI SEC13 SEH1L SGO1 SGO2 SKA1 SKA2 SPC24 SPC25 SPDL1 SRC SRF SRGAP2 TAOK1 TAX1BP3
VPS72 WAS WASF1 WASF2 WASF3 WASL WIPF1 WIPF2 WIPF3 XPO1 YWHAB YWHAE YWHAG YWHAH YWHAQ YWHAZ ZW10 ZWILCH ZWINT
